Organism: Caenorhabditis elegans
Source: Alliance of Genome Resources disease annotations
Evidence codes: IEA electronic annotation

Associated genes (3):
- mod-5 (Transporter): implicated via orthology, IEA based on SLC6A4 (Hsa), SerT (Dme)
- ser-1 (G-protein coupled receptors family 1 profile domain-containing protein): implicated via orthology, IEA based on 5-HT2A (Dme)
- ser-4 (G-protein coupled receptors family 1 profile domain-containing protein): implicated via orthology, IEA based on HTR1B (Hsa); IEA based on 5-HT1B (Dme)

Disease: generalized anxiety disorder
An anxiety disorder that is characterized by long-lasting anxiety that is not focused on any one object or situation.
Identifier: DOID:14320
Parent terms: is a anxiety disorder
